monocarboxylic acid transport
Caenorhabditis elegans, Gene Ontology annotations

The directed movement of monocarboxylic acids into, out of or within a cell, or between cells, by means of some agent such as a transporter or pore.

Identifier: GO:0015718
Parent terms: is a carboxylic acid transport
Child terms with annotated genes: pyruvate transport (2); uronic acid transmembrane transport (1); fatty acid transport (22)
Aspect: biological process
Evidence codes: IBA biological aspect of ancestor

Genes annotated directly: involved in, IBA (8):
- gem-1 (MFS domain-containing protein)
- mct-3 (Major facilitator superfamily (MFS) profile domain-containing protein)
- mct-4 (MFS domain-containing protein;Major facilitator superfamily (MFS) profile domain-containing protein)
- slcf-1 (MFS domain-containing protein)
- mct-6 (Major facilitator superfamily (MFS) profile domain-containing protein)
- mct-1 (MFS domain-containing protein;Major facilitator superfamily (MFS) profile domain-containing protein)
- mct-5 (Major facilitator superfamily (MFS) profile domain-containing protein)
- mct-2 (MFS domain-containing protein;Major facilitator superfamily (MFS) profile domain-containing protein;Monocarboxylate transporter 14)

Further genes annotated to more specific terms (25):
acs-20 acs-22 B0478.3 C03H5.4 C07E3.9 C31H1.5 F35C11.5 F44B9.10 H23N18.5 lbp-5 lbp-6 lbp-7 lbp-8 lbp-9 mpc-1 mpc-2 pmp-1 pmp-2 pmp-3 pmp-4 pmp-5 slc-17.1 W04G3.10 Y52B11A.8 Y69A2AL.2
